Organism: Canis lupus familiaris
Source: Gene Ontology annotations
Aspect: cellular component
Evidence codes: IBA biological aspect of ancestor; IEA electronic annotation

Genes annotated directly (2):
- SUPT4H1: part of, IBA; IEA
- SUPT5H: part of, IBA; IEA

GO term: DSIF complex
A heterodimeric protein complex formed of Spt4 and Spt5 proteins which is expressed in eukaryotes from yeast to man. DSIF is an inhibitory elongation factor that promotes RNA polymerase II transcriptional pausing, but can also stimulate transcriptional elongation under certain conditions, and may play a role in RNA processing via its physical association with mRNA capping enzymes.
Identifier: GO:0032044
Synonyms: 5,6-Dichloro-1-beta-D-ribofuranosylbenzimidazole sensitivity inducing factor complex; DRB sensitivity inducing factor complex; Spt4-Spt5 complex; Spt5-Spt4 complex
Parent terms: is a transcription elongation factor complex
